Set: abnormal mitochondrial crista morphology
Species: Mus musculus (genes given as human orthologs)
Database: Harmonizome dataset MPO Gene-Phenotype Associations
Description: Any of the inward folds of the mitochondrial inner membrane; crista number, extent, and shape differ in mitochondria from different tissues and organisms; crista appear to be devices for increasing the surface area of the mitochondrial inner membrane, where the enzymes of electron transport and oxidative phosphorylation are found; the shape can vary with the respiratory state of the mitochondria (Mammalian Phenotype Ontology, MP_0011635)
Link: http://www.informatics.jax.org/searches/Phat.cgi?id=MP:0011635
Set type: phenotype
Association: gene-phenotype associations from phenotyping studies of knockout mice
Measurement: association by various assays depending on phenotype

Genes (22):
- ADGRG6 (adhesion G protein-coupled receptor G6)
- CD44 (CD44 molecule (IN blood group))
- CHDH (choline dehydrogenase)
- CISD2 (CDGSH iron sulfur domain 2)
- CLPP (caseinolytic mitochondrial matrix peptidase proteolytic subunit)
- HPRT1 (hypoxanthine phosphoribosyltransferase 1)
- HSPD1 (heat shock protein family D (Hsp60) member 1)
- MPV17 (mitochondrial inner membrane protein MPV17)
- MUC2 (mucin 2, oligomeric mucus/gel-forming)
- NDUFA13 (NADH:ubiquinone oxidoreductase subunit A13)
- NDUFS4 (NADH:ubiquinone oxidoreductase subunit S4)
- NOA1 (nitric oxide associated 1)
- OPA1 (OPA1 mitochondrial dynamin like GTPase)
- PEX13 (peroxisomal biogenesis factor 13)
- PLA2G6 (phospholipase A2 group VI)
- POLG2 (DNA polymerase gamma 2, accessory subunit)
- RNASEH1 (ribonuclease H1)
- SLC8A1 (solute carrier family 8 member A1)
- TFAM (transcription factor A, mitochondrial)
- TK2 (thymidine kinase 2)
- TYK2 (tyrosine kinase 2)
- VCP (valosin containing protein)
